Organism: Dictyostelium discoideum
Source: Gene Ontology annotations
Aspect: biological process
Evidence codes: IGI genetic interaction

Genes annotated directly (2):
- gcA (guanylyl cyclase): acts upstream of or within, IGI with sgcA PMID:16790492
- sgcA (guanylyl cyclase): acts upstream of or within, IGI with gcA PMID:16790492

Further genes annotated to more specific terms (16):
- mlcE (essential myosin light chain)
- pppA (protein phosphatase 2A scaffold subunit)
- pkbA (AKT family protein kinase)
- pho2A (protein phosphatase 2A catalytic subunit)
- mhkD (Alpha kinase family protein)
- ak1 (Alpha kinase family protein)
- pten (3-phosphatidylinositol 3-phosphatase)
- mhkC (Alpha kinase family protein)
- phr2AB (protein phosphatase 2A B55 regulatory subunit)
- mlcR (Regulatory myosin light chain)
- mhkB (Alpha kinase family protein)
- cnrN (C2 tensin-type domain-containing protein)
- vwkA (Alpha kinase family protein)
- mhkA (Alpha kinase family protein)
- mhcA (myosin II heavy chain)
- pakA (PAKA subfamily protein kinase)

GO term: myosin filament organization
A process that is carried out at the cellular level which results in the assembly, arrangement of constituent parts, or disassembly of a filament composed of myosin molecules.
Identifier: GO:0031033
Synonyms: myosin filament organisation
Parent terms: is a actin cytoskeleton organization; is a supramolecular fiber organization
Child terms with annotated genes: myosin filament assembly (8); myosin filament disassembly (7); myosin II filament organization (13)
